Set: G46902YN
Species: Homo sapiens
Database: Enrichr library GlyGen Glycosylated Proteins 2022
Set type: proteins carrying a glycan
Resource: https://www.glygen.org/

Genes (80):
- AHSG (alpha 2-HS glycoprotein)
- AMBP (alpha-1-microglobulin/bikunin precursor)
- ANO6 (anoctamin 6)
- APOD (apolipoprotein D)
- APOH (apolipoprotein H)
- AZGP1 (alpha-2-glycoprotein 1, zinc-binding)
- BGN (biglycan)
- C9 (complement C9)
- CALB1 (calbindin 1)
- CD276 (CD276 molecule)
- CD59 (CD59 molecule (CD59 blood group))
- CFB (complement factor B)
- CFH (complement factor H)
- CFHR1 (complement factor H related 1)
- COL12A1 (collagen type XII alpha 1 chain)
- COL6A1 (collagen type VI alpha 1 chain)
- COL6A2 (collagen type VI alpha 2 chain)
- COL6A3 (collagen type VI alpha 3 chain)
- CP (ceruloplasmin)
- CTSC (cathepsin C)
- DCN (decorin)
- DSC2 (desmocollin 2)
- F13B (coagulation factor XIII B chain)
- F2 (coagulation factor II, thrombin)
- FBN1 (fibrillin 1)
- FGB (fibrinogen beta chain)
- FGG (fibrinogen gamma chain)
- FKBP10 (FKBP prolyl isomerase 10)
- FMOD (fibromodulin)
- FN1 (fibronectin 1)
- HP (haptoglobin)
- HPX (hemopexin)
- HRG (histidine rich glycoprotein)
- HSPG2 (heparan sulfate proteoglycan 2)
- HYOU1 (hypoxia up-regulated 1)
- IL1RAP (interleukin 1 receptor accessory protein)
- ITGA1 (integrin subunit alpha 1)
- ITGA2 (integrin subunit alpha 2)
- ITGA6 (integrin subunit alpha 6)
- ITIH3 (inter-alpha-trypsin inhibitor heavy chain 3)
- JCHAIN (joining chain of multimeric IgA and IgM)
- LAMA4 (laminin subunit alpha 4)
- LAMA5 (laminin subunit alpha 5)
- LAMC1 (laminin subunit gamma 1)
- LAMP1 (lysosome associated membrane protein 1)
- LAMP2 (lysosome associated membrane protein 2)
- LRP1 (LDL receptor related protein 1)
- LRPAP1 (LDL receptor related protein associated protein 1)
- LTBP2 (latent transforming growth factor beta binding protein 2)
- LTF (lactotransferrin)
- MASP1 (MBL associated serine protease 1)
- NPC1 (NPC intracellular cholesterol transporter 1)
- OGN (osteoglycin)
- OLFML3 (olfactomedin like 3)
- PDIA2 (protein disulfide isomerase family A member 2)
- PIGR (polymeric immunoglobulin receptor)
- PIP (prolactin induced protein)
- PLOD1 (procollagen-lysine,2-oxoglutarate 5-dioxygenase 1)
- PLXNB2 (plexin B2)
- POSTN (periostin)
- PRELP (proline and arginine rich end leucine rich repeat protein)
- PRKDC (protein kinase, DNA-activated, catalytic subunit)
- PTGDS (prostaglandin D2 synthase)
- RCN1 (reticulocalbin 1)
- SCARB2 (scavenger receptor class B member 2)
- SCG3 (secretogranin III)
- SERPINA1 (serpin family A member 1)
- SERPINA3 (serpin family A member 3)
- SERPINC1 (serpin family C member 1)
- SPARC (secreted protein acidic and cysteine rich)
- SSR1 (signal sequence receptor subunit 1)
- ST3GAL1 (ST3 beta-galactoside alpha-2,3-sialyltransferase 1)
- STT3B (STT3 oligosaccharyltransferase complex catalytic subunit B)
- TF (transferrin)
- THBS1 (thrombospondin 1)
- THBS2 (thrombospondin 2)
- TSPAN3 (tetraspanin 3)
- UMOD (uromodulin)
- VTN (vitronectin)
- VWF (von Willebrand factor)
